Organism: Schizosaccharomyces pombe
Source: PomBase single-locus phenotype annotations

Genes whose perturbation gives this phenotype (4):
- imp2 (F-BAR domain protein Imp2): imp2-K122A (amino_acid_mutation, Not assayed or wild type, Enzyme assay data) PMID:26776521; imp2-K159A (amino_acid_mutation, Not assayed or wild type, Enzyme assay data) PMID:26776521; imp2-lipid-4A (amino_acid_mutation, Not assayed or wild type, Enzyme assay data) PMID:26776521; 2 more
- rng10 (protein Rng10): rng10(751-950) (partial_amino_acid_deletion, Not assayed or wild type, Other) PMID:30840879
- rga7 (Rho-type GTPase-activating protein Rga7): rga7(1-320)-PIP2+core (amino_acid_deletion_and_mutation, Knockdown, Other) PMID:30840879; rga7(1-320)-PIP2 (amino_acid_deletion_and_mutation, Knockdown, Other) PMID:30840879; rga7(1-320)-PIP2+core+tips (amino_acid_deletion_and_mutation, Knockdown, Other) PMID:30840879
- cdc15 (F-BAR domain protein Cdc15): cdc15-K163E (amino_acid_mutation, Not assayed or wild type, Enzyme assay data) PMID:26702831; cdc15-tip4A (amino_acid_mutation, Not assayed or wild type, Enzyme assay data) PMID:26702831; cdc15-core4A,tip-4A (amino_acid_mutation, Not assayed or wild type, Enzyme assay data) PMID:26702831; 5 more

Further genes annotated to more specific terms (3):
- scs22 (VAMP/synaptobrevin-associated protein family protein)
- scs2 (VAP family protein)
- mid1 (anillin-related medial ring protein Mid1)

Phenotype: decreased phospholipid binding
A molecular function phenotype in which occurrence of phospholipid binding by a gene product (usually a protein) in a mutant is decreased. The affected gene product may be encoded by the mutated gene, or by a different gene.
Identifier: FYPO:0005307
Synonyms: reduced phospholipid binding
Parent terms: is a abnormal molecular function; is a binding phenotype
Child terms with annotated genes: decreased phosphatidylinositol-4,5-bisphosphate binding (1); decreased phosphatidylserine binding (3); decreased phosphatidylinositol binding (2)
